# GOBP_ANTERIOR_POSTERIOR_AXIS_SPECIFICATION

Organism: Homo sapiens
Source: MSigDB 2026.2.Hs, GO biological process

anterior/posterior axis specification

Members (41):
BASP1, CDX1, CDX2, CDX4, CER1, CRIPTO, DAND5, DCANP1, DDIT3, FOXA2, FZD5, HOXD8, KRIT1, LEFTY1, LEFTY2, LHX1, MESP1, MESP2, NEUROG1, OTX2, PLD6, PRICKLE1, RIPPLY1, RIPPLY2, SHH,
SIX2, SKI, TASOR, TBX3, TBXT, TDRD1, TDRD5, TDRD6, TDRD7, TDRKH, TIFAB, WLS, WNT5A, WNT8A, WT1, ZIC3

Exact source: GO:0009948
